Gene set: nonasthmatic
Species: Homo sapiens
Database: Harmonizome dataset GeneRIF Biological Term Annotations
Set type: biological term
Association: gene-biological term associations from literature-supported statements describing functions of genes
Measurement: association by literature curation

Genes (13):
- BDKRB2 (bradykinin receptor B2)
- CCL11 (C-C motif chemokine ligand 11)
- CCL3 (C-C motif chemokine ligand 3)
- CCR2 (C-C motif chemokine receptor 2)
- CXCL8 (C-X-C motif chemokine ligand 8)
- IDO1 (indoleamine 2,3-dioxygenase 1)
- IL17A (interleukin 17A)
- IL1A (interleukin 1 alpha)
- IL4 (interleukin 4)
- PTGS2 (prostaglandin-endoperoxide synthase 2)
- PTPN6 (protein tyrosine phosphatase non-receptor type 6)
- TGFB1 (transforming growth factor beta 1)
- TSLP (thymic stromal lymphopoietin)
